# Syringocystadenoma papilliferum

Organism: Homo sapiens
Source: Enrichr library Rare Diseases AutoRIF Gene Lists
Set type: genes associated with a disease
Resource: https://amp.pharm.mssm.edu/geneshot/

Genes (53):
- ABL1 (ABL proto-oncogene 1, non-receptor tyrosine kinase)
- ABO (ABO, alpha 1-3-N-acetylgalactosaminyltransferase and alpha 1-3-galactosyltransferase)
- ADM (adrenomedullin)
- AKT1 (AKT serine/threonine kinase 1)
- ALB (albumin)
- AMT (aminomethyltransferase)
- APOD (apolipoprotein D)
- BRAF (B-Raf proto-oncogene, serine/threonine kinase)
- CD34 (CD34 molecule)
- CD44 (CD44 molecule (IN blood group))
- CD68 (CD68 molecule)
- CDKN2A (cyclin dependent kinase inhibitor 2A)
- CEACAM5 (CEA cell adhesion molecule 5)
- CKAP4 (cytoskeleton associated protein 4)
- COIL (coilin)
- DCD (dermcidin)
- EGF (epidermal growth factor)
- ERBB2 (erb-b2 receptor tyrosine kinase 2)
- GATA3 (GATA binding protein 3)
- GDA (guanine deaminase)
- GFAP (glial fibrillary acidic protein)
- HEYL (hes related family bHLH transcription factor with YRPW motif like)
- HP (haptoglobin)
- HRAS (HRas proto-oncogene, GTPase)
- ITCH (itchy E3 ubiquitin protein ligase)
- KIT (KIT proto-oncogene, receptor tyrosine kinase)
- KRAS (KRas proto-oncogene, GTPase)
- KRT15 (keratin 15)
- KRT20 (keratin 20)
- KY (kyphoscoliosis peptidase)
- LAT (linker for activation of T cells)
- LTA (lymphotoxin alpha)
- MED12 (mediator complex subunit 12)
- MKI67 (marker of proliferation Ki-67)
- NES (nestin)
- NODAL (nodal growth differentiation factor)
- PCNA (proliferating cell nuclear antigen)
- PIK3CA (phosphatidylinositol-4,5-bisphosphate 3-kinase catalytic subunit alpha)
- PIP (prolactin induced protein)
- POLE (DNA polymerase epsilon, catalytic subunit)
- PORCN (porcupine O-acyltransferase)
- S100A11 (S100 calcium binding protein A11)
- S100A2 (S100 calcium binding protein A2)
- S100A4 (S100 calcium binding protein A4)
- S100A6 (S100 calcium binding protein A6)
- S100A7 (S100 calcium binding protein A7)
- S100A8 (S100 calcium binding protein A8)
- S100P (S100 calcium binding protein P)
- SCAP (SREBF chaperone)
- SOX10 (SRY-box transcription factor 10)
- SRI (sorcin)
- TP53 (tumor protein p53)
- TP63 (tumor protein p63)
